Organism: Homo sapiens
Source: Gene Ontology annotations
Aspect: biological process
Evidence codes: IEA electronic annotation

Genes annotated directly (1):
- F7 (coagulation factor VII): involved in, IEA

Further genes annotated to more specific terms (2):
- SLC5A5 (solute carrier family 5 member 5)
- TIFAB (TIFA inhibitor)

GO term: response to Thyroid stimulating hormone
Any process that results in a change in state or activity of a cell or an organism (in terms of movement, secretion, enzyme production, gene expression, etc.) as a result of a Thyroid stimulating hormone stimulus.
Identifier: GO:1904400
Parent terms: is a response to glycoprotein
Child terms with annotated genes: cellular response to Thyroid stimulating hormone (2)
